# retinitis pigmentosa 66

Organism: Mus musculus
Source: Alliance of Genome Resources disease annotations
Evidence codes: IEA electronic annotation

A retinitis pigmentosa that has material basis in mutation in the RBP3 gene on chromosome 10q11.

Associated genes (1):
- Rbp3 (retinol binding protein 3, interstitial): implicated via orthology, IEA based on RBP3 (Hsa)

Identifier: DOID:0110393
Synonyms: RBP3-RELATED DISORDERS; RP66
Parent terms: is a retinitis pigmentosa
